# Congenital lamellar cataract

Organism: Homo sapiens
Source: DisGeNET, all sources
Class: Congenital Abnormality

Score 0.1 to 0.3 (13):
CRYAB HSF4 GJA3 MIP BFSP1 CRYBA4 GNA11 GNAQ SLC2A1 BAP1 RECQL4 SF3B1 CYSLTR2

Score below 0.1, mostly text-mined (5):
CRYGD, CRYGS, IL2RG, PAX6, BFSP2

UMLS: C0266537
